Set: angiotensin
Organism: Homo sapiens
Source: Harmonizome dataset Phosphosite Textmining Biological Term Annotations
Set type: biological term
Association: protein-biological term associations by occurrence of biological term in abstracts of publications describing phosphosite on protein
Measurement: association by text-mining

Genes (87):
- ATP5PD (ATP synthase peripheral stalk subunit d)
- MAP2K2 (mitogen-activated protein kinase kinase 2)
- RB1 (RB transcriptional corepressor 1)
- GSK3B (glycogen synthase kinase 3 beta)
- NFKBIA (NFKB inhibitor alpha)
- OXSR1 (oxidative stress responsive kinase 1)
- MAP3K7 (mitogen-activated protein kinase kinase kinase 7)
- MTOR (mechanistic target of rapamycin kinase)
- GSK3A (glycogen synthase kinase 3 alpha)
- GRK2 (G protein-coupled receptor kinase 2)
- RCAN1 (regulator of calcineurin 1)
- KLF4 (KLF transcription factor 4)
- VASP (vasodilator stimulated phosphoprotein)
- JAK2 (Janus kinase 2)
- PRKCZ (protein kinase C zeta)
- ATP1A1 (ATPase Na+/K+ transporting subunit alpha 1)
- EIF4EBP1 (eukaryotic translation initiation factor 4E binding protein 1)
- STAT3 (signal transducer and activator of transcription 3)
- ERBB2 (erb-b2 receptor tyrosine kinase 2)
- AQP2 (aquaporin 2)
- HNRNPK (heterogeneous nuclear ribonucleoprotein K)
- PPP1R14A (protein phosphatase 1 regulatory inhibitor subunit 14A)
- RHOA (ras homolog family member A)
- TH (tyrosine hydroxylase)
- MSN (moesin)
- PPP1R12A (protein phosphatase 1 regulatory subunit 12A)
- PLCG1 (phospholipase C gamma 1)
- ARHGEF1 (Rho guanine nucleotide exchange factor 1)
- PPP1R12B (protein phosphatase 1 regulatory subunit 12B)
- PTK2 (protein tyrosine kinase 2)
- NOS3 (nitric oxide synthase 3)
- AGTR2 (angiotensin II receptor type 2)
- TP53 (tumor protein p53)
- PRKAA1 (protein kinase AMP-activated catalytic subunit alpha 1)
- TRPC6 (transient receptor potential cation channel subfamily C member 6)
- MAPK3 (mitogen-activated protein kinase 3)
- PRKD1 (protein kinase D1)
- TFAP2A (transcription factor AP-2 alpha)
- PXN (paxillin)
- GNG12 (G protein subunit gamma 12)
- ACACA (acetyl-CoA carboxylase alpha)
- ITGB1 (integrin subunit beta 1)
- RELA (RELA proto-oncogene, NF-kB subunit)
- AP2B1 (adaptor related protein complex 2 subunit beta 1)
- IRS1 (insulin receptor substrate 1)
- PRKCD (protein kinase C delta)
- MAP2K1 (mitogen-activated protein kinase kinase 1)
- SRC (SRC proto-oncogene, non-receptor tyrosine kinase)
- PPARGC1A (PPARG coactivator 1 alpha)
- SMAD3 (SMAD family member 3)
- PRKCE (protein kinase C epsilon)
- CREB1 (cAMP responsive element binding protein 1)
- CHUK (component of inhibitor of nuclear factor kappa B kinase complex)
- AKT1 (AKT serine/threonine kinase 1)
- SP1 (Sp1 transcription factor)
- RPS6KA1 (ribosomal protein S6 kinase A1)
- STK11 (serine/threonine kinase 11)
- MAPK8 (mitogen-activated protein kinase 8)
- SLC4A3 (solute carrier family 4 member 3)
- PRKCA (protein kinase C alpha)
- IKBKB (inhibitor of nuclear factor kappa B kinase subunit beta)
- NPR2 (natriuretic peptide receptor 2)
- SLC12A3 (solute carrier family 12 member 3)
- TAGLN (transgelin)
- ELAVL1 (ELAV like RNA binding protein 1)
- RPS6KB1 (ribosomal protein S6 kinase B1)
- RPS6 (ribosomal protein S6)
- ACE (angiotensin I converting enzyme)
- PRDX6 (peroxiredoxin 6)
- PLCB3 (phospholipase C beta 3)
- MAPK14 (mitogen-activated protein kinase 14)
- CACNA1C (calcium voltage-gated channel subunit alpha1 C)
- MBP (myelin basic protein)
- PITPNC1 (phosphatidylinositol transfer protein cytoplasmic 1)
- SMAD2 (SMAD family member 2)
- IRS2 (insulin receptor substrate 2)
- AGTR1 (angiotensin II receptor type 1)
- FOXO3 (forkhead box O3)
- MAPK7 (mitogen-activated protein kinase 7)
- INSR (insulin receptor)
- EGFR (epidermal growth factor receptor)
- MAPK1 (mitogen-activated protein kinase 1)
- PDGFRB (platelet derived growth factor receptor beta)
- PRKAA2 (protein kinase AMP-activated catalytic subunit alpha 2)
- PDPK1 (3-phosphoinositide dependent protein kinase 1)
- IGF1R (insulin like growth factor 1 receptor)
- STK39 (serine/threonine kinase 39)
